Organism: Homo sapiens
Source: Enrichr library Jensen DISEASES
Set type: genes associated with a disease
Resource: http://diseases.jensenlab.org/

Genes (9):
BRD2, CACNG3, FBXO9, ME2, NECAP1, PCDH7, PCDHA8, TRAM2, VRK2

Set: Idiopathic generalized epilepsy
